Relations of Homo sapiens TEX29 in curated interaction databases, through Pathway Commons

TEX29 interacts with APOD (IntAct/BioGRID) [PMID 32296183]; C14orf180 (IntAct/BioGRID) [PMID 32296183]; CLEC2A (IntAct/BioGRID) [PMID 32296183]; CLEC7A (IntAct/BioGRID) [PMID 32296183]; CLRN2 (IntAct/BioGRID) [PMID 32296183]; CMTM7 (IntAct/BioGRID) [PMID 32296183]; DERL3 (IntAct/BioGRID) [PMID 32296183]; FAM234A (BioGRID) [PMID 33961781]; FAM3C (IntAct/BioGRID) [PMID 32296183]; FBXO7 (BioGRID) [PMID 27503909]; FLVCR1 (IntAct/BioGRID) [PMID 26186194, 28514442, 33961781]; GJB2 (IntAct/BioGRID) [PMID 32296183]; GNA11 (BioGRID) [PMID 33961781]; GNA13 (BioGRID) [PMID 33961781]; GOLGA5 (BioGRID) [PMID 26186194]; GPHB5 (IntAct/BioGRID) [PMID 32296183]; HIP1R (IntAct/BioGRID) [PMID 26186194, 28514442, 33961781]; LEMD3 (IntAct/BioGRID) [PMID 26186194, 28514442]; MAL (IntAct/BioGRID) [PMID 32296183]; NDFIP1 (BioGRID) [PMID 26186194, 33961781]; PAM16 (BioGRID) [PMID 26186194]; PLAA (BioGRID) [PMID 26186194]; PTRH2 (IntAct/BioGRID) [PMID 28514442]; PTS (IntAct/BioGRID) [PMID 26186194, 28514442, 33961781]; RHAG (IntAct/BioGRID) [PMID 32296183].
TEX29 interacts with RP2 (BioGRID) [PMID 33961781]; RUSF1 (IntAct/BioGRID) [PMID 32296183]; SLC16A2 (IntAct/BioGRID) [PMID 26186194, 28514442, 33961781]; SLC35B2 (IntAct/BioGRID) [PMID 32296183]; SLC38A2 (BioGRID) [PMID 33961781]; SLC4A7 (IntAct/BioGRID) [PMID 26186194, 28514442, 33961781]; SLC6A15 (IntAct/BioGRID) [PMID 26186194, 28514442, 33961781]; SLX9 (IntAct/BioGRID) [PMID 26186194, 28514442]; SMCO4 (IntAct/BioGRID) [PMID 32296183]; STEAP3 (IntAct/BioGRID) [PMID 26186194, 28514442, 33961781]; STX10 (BioGRID) [PMID 26186194, 33961781]; TMBIM6 (IntAct/BioGRID) [PMID 32296183]; TMEM11 (IntAct/BioGRID) [PMID 32296183]; TMEM140 (IntAct/BioGRID) [PMID 32296183]; TMEM147 (IntAct/BioGRID) [PMID 32296183]; TMEM19 (IntAct/BioGRID) [PMID 32296183]; TMEM190 (IntAct/BioGRID) [PMID 32296183]; TMEM86B (IntAct/BioGRID) [PMID 32296183]; TMX4 (IntAct/BioGRID) [PMID 28514442]; TOR1A (IntAct/BioGRID) [PMID 26186194, 28514442, 33961781]; ZDHHC9 (BioGRID) [PMID 26186194]; ZFPL1 (IntAct/BioGRID) [PMID 32296183].